Organism: Homo sapiens
Source: miEAA, NPInter precursor

microRNAs (1):
- hsa-mir-6766

microRNA set: NONHSAG029970
